# kidney development (GO:0001822)

Organism: Rattus norvegicus
Source: miEAA, GO Annotations indirect mature

microRNAs (26):
rno-miR-155-5p rno-miR-133b-5p rno-miR-290 rno-miR-338-3p rno-miR-221-3p rno-miR-200a-3p rno-miR-15b-5p rno-miR-141-3p rno-miR-29b-3p rno-miR-222-3p rno-miR-132-3p rno-miR-125a-5p rno-miR-1-3p rno-miR-133a-5p rno-miR-30b-5p rno-miR-17-5p rno-miR-203a-3p rno-miR-16-5p rno-miR-450a-5p rno-miR-150-5p rno-miR-133a-3p rno-miR-29a-3p rno-miR-664-3p rno-miR-34a-5p rno-miR-146a-5p
rno-miR-24-3p
